GO term: cell tip growth
Species: Bos taurus
Database: Gene Ontology annotations
Description: Growth that occurs specifically at the tip of a cell.
Identifier: GO:0009932
Parent terms: is a unidimensional cell growth
Aspect: biological process
Evidence codes: IEA electronic annotation

Genes annotated directly (1):
- EDN2 (endothelin 2): involved in, IEA
